Transcription factor: Runx1 (runt related transcription factor 1) (part 3 of 9)
Species: Mus musculus
Database: UniBind robust binding sites
Method: ChIP-seq peaks with a well-placed motif match, within 1000 bases of a transcription start site; from most of the collection's experiments

Genes with a site, most supported first, continued:
Togaram1, Actr10, Zbtb25, Zbtb1, Mir5135, Gm48242, Cipc, Vipas39, Ism2, Flrt2, Galc, Gm47439, Gm26839, Ttc7b, Papola, ENSMUSG00000112971, ENSMUSG00000097476, Crip2, ENSMUSG00000095197, Asb13, Klf6, Gtpbp4, Dip2c, Lgals8, H2bc12,
H2ac12, ENSMUSG00000104608, Gm11338, Acot13, Tdp2, ENSMUSG00000092093, Serpinb6a, Ripk1, Gm48703, Ssr1, Bloc1s5, Gm47400, Gm33195, Jarid2, Dek, ENSMUSG00000114681, Ptpdc1, Fam120a, Lman2, Dok3, Caml, Idnk, Gm48295, Habp4, Cdc14b,
Zfp738, Fastkd3, Mtrr, Med10, ENSMUSG00000112964, Erap1, A630019I02Rik, Jmy, Arsb, Gm47210, Gm47216, Erbin, Plpp1, Snx18, Gm10734, Pelo, Zbtb35, Pdhb, Atxn7, Mrps16, ENSMUSG00000099966, Chchd1, ENSMUSG00000097577, A430057M04Rik, Rps24,
Actr8, Tkt, Uqcc5, Capn7, Arhgap22, ENSMUSG00000089901, Gnpnat1, ENSMUSG00000115100, Tmem260, Rnase4, Ang, Homez, Efs, Nynrin, Eef1akmt1, 1700039M10Rik, Lats2, Gm49361, Mtmr6, Ints6, Xkr6, Gm48449, Bin3, Sorbs3, Slc39a14,
Dmtn, Rcbtb2, Akap11, Gm49061, Bora, Spry2, Gpc6, Selenop, Dab2, Zfr, Laptm4b, Vps13b, Ncald, Trps1, Eif3h, Gm7691, Trib1, Jrk, Ly6e, ENSMUSG00000116120, Smpd5, Catsperq, C030006K11Rik, Rpl8, Zfp647,
Mfng, Lgals1, Micall1, Sun2, Gm16576, ENSMUSG00000080527, Zc3h7b, Mir33, Tnfrsf13c, Arfgap3, Atxn10, Trabd, 1810021B22Rik, Gm38144, Arf3, Tuba1c, Dip2b, Tfcp2, Nr4a1, Spryd3, Copz1, Gm15885, Ercc4, Cep20, Sdf2l1,
Ccdc74a, AA914427, Tango2, Dvl3, Gm16618, Abcf3, Gm15760, Eif4a2, St6gal1, Wdr5b, Eaf2, Gsk3b, Arhgap31, B4galt4, Gtpbp8, Nfkbiz, Cep97, ENSMUSG00000102101, Cmss1, St3gal6, Crybg3, Chmp2b, Donson, Gm10785, Atp5po,
ENSMUSG00000087190, 1700029J03Rik, Cbr3, Psmg1, Brwd1, ENSMUSG00000023795, Serac1, Gtf2h5, Dynlt1f, Tagap1, Pde10a, 1700010I14Rik, Dll1, Zfp995, Atp6v0c, Uqcc4, ENSMUSG00000049124, Snrpc, ENSMUSG00000117171, Stk38, Glo1, Pglyrp2, Zfp871, ENSMUSG00000091968, Kifc1,
Zbtb22, Gm19412, Ring1, Mir219a-1, Gm26940, Mir219c, Brd2, H2-DMa, ENSMUSG00000083522, Tsbp1, ENSMUSG00000082103, Zbtb12, Ly6g6d, Csnk2b, Gpank1, Gm16181, H2-M6-ps, Cenpq, Mmut, Enpp4, Slc35b2, Tomm6, ENSMUSG00000103753, Mllt1, Gm49866,
ENSMUSG00000073374, Smchd1, Lclat1, Dpy30, Cdc42ep3, Gm17315, Dhx57, Morn2, Epas1, Pigf, Cript, Zeb1, ENSMUSG00000103138, Rab18, Gm50035, Trappc8, Kdm3b, Ctnna1, Sting1, Nrg2, Ndfip1, Nr3c1, Sh3rf2, Commd10, ENSMUSG00000117588,
Dmxl1, Gramd2b, Slc12a2, Smim3, Pcyox1l, Txnl1, Gm50368, Ldlrad4, 4930546C10Rik, Rab27b, Me2, Gm50209, Zfp407, Socs6, Chka, ENSMUSG00000082848, Grk2, Malat1, Slc25a45, Cdca5, Zfpl1, Snx15, Ccdc88b, Fkbp2, Mark2,
Wdr74, Ubxn1, Uqcc3, Asrgl1, ENSMUSG00000024658, Myrf, Ms4a6b, ENSMUSG00000100529, Gnaq, Gna14, Foxb2, Anxa1, Gda, Pip5k1b, ENSMUSG00000117979, Ak3, Prkg1, Atad1, Rnls, Pank1, Kif20b, Hectd2, Hhex, Gm38345, Slc35g1,
Pdlim1, Entpd1, Arhgap19, Dnmbp, Erlin1, Ndufb8, Tcf7l2, Fhip2a, Cdnf, Msantd7, Hspa14, Gm37851, Pfkfb3, Gm37975, Mllt10, Yme1l1, Mastl, Psd4, Zmynd19, Phpt1, Ajm1, Lcn9, Agpat2, Slc2a6, Brd3,
Ralgds, Barhl1, Crat, Cstad, Fubp3, Gm13427, Slc25a25, St6galnac4, Ralgps1, ENSMUSG00000085463, Rc3h2, ENSMUSG00000108210, Scai, Tanc1, Rbms1, Cobll1, ENSMUSG00000086881, Mettl5, ENSMUSG00000085735, Sp3os, Ift70a1, Cwc22, Or4c10, Arhgap1, Zfp408,
Fbxo3, 4931422A03Rik, Qser1, Fmn1, Spred1, Bahd1, Rpap1, Tyro3, Hypk, Frmd5, Duox2, Duoxa2, Dusp2, Mtln, Gm14009, Vps16, Pced1a, Mrps26, 4930473A02Rik, Itpa, Slc4a11, Atrn, ENSMUSG00000085566, Adissp, ENSMUSG00000087405,
Snrpb2, Cox4i2, Tspyl3, Cdk5rap1, E2f1, Chmp4b, Rpl5-ps2, Map1lc3a, Sla2, Slc12a5, Elmo2, Cse1l, Ptgis, ENSMUSG00000085914, Gm20431, Peds1, Taf4, 4921531C22Rik, Cables2, Mrgbp, Hey1, Tpd52, E2f5, Cpa3, Mir3092,
Fndc3b, Eif5a2, 1700112D23Rik, Gpr160, Zfp267, Plk4, Slc7a11, Rfxap, Dclk1, Pfn2, Ccnl1, Gm37305, Gfm1, Trim59, Fhdc1, Gatb, ENSMUSG00000085527, Rps3a1, Gm37933, Dclk2, Mex3a, Muc1, Atp8b2, S100a6, Cdc42se1,
Mllt11, Ciart, Anp32e, Gm20632, H4c14, Gm38227, ENSMUSG00000097299, ENSMUSG00000097539, Hipk1, Mov10, Ampd2, Clcc1, Rnpc3, Cdc14a, Gm26358, Ptbp2, Egf, Mcub, Cyp2u1, ENSMUSG00000097761, Aimp1, Tbck, Cenpe, H2az1, ENSMUSG00000105676,
Gtf2b, Lmo4, ENSMUSG00000048652, Gm10287, St6galnac3, Wls, Plag1, Ndufaf6, Osgin2, Ttpa, Epha7, ENSMUSG00000087049, ENSMUSG00000081592, Bag1, Chmp5, Ube2r2, Tesk1, Exosc3, Ncbp1, Tstd2, ENSMUSG00000085654, Hsdl2, Snx30, Bspry, Rgs3,
Trim32, Nfib, Rraga, Mysm1, ENSMUSG00000086251, Cdcp2, Yipf1, Lrp8, Mast2, Tesk2, Kdm4a, Foxo6, Ppt1, Macf1, Meaf6, Gm12932, Tmem35b, Kpna6, Zcchc17, Snrnp40, Trnau1ap, Stx12, Gm13033, Map3k6, Sytl1,
Pafah2, Pnrc2, Hspg2, Eif4g3, Atp13a2, Fbxo42, Exosc10, Lzic, Nmnat1, Ctnnbip1, Slc25a33, Thap3, Pex10, Prkcz, Cdk11b, Gm16023, Akap9, Rundc3b, Fgl2, Psmc2, Dnajc2, Slc35f6, Mir5625, Fgfr3, Rgs12,
Man2b2, Gm43184, Gm43183, Gm43176, Pi4k2b, Rbpj, Pgm2, Pds5a, N4bp2, Rhoh, Nipal1, Pdgfra, Grsf1, Pf4, Mthfd2l, Parm1, Cxcl9, Cfap299, Gm17092, Arhgap24, Gbp9, Lrrc8b, Rpl5, Idua, Ankle2,
ENSMUSG00000104970, Pole, Pxmp2, 2900026A02Rik, Fam222a, ENSMUSG00000086849, Prkab1, P2rx7, Rhof, Setd1b, Clip1, Kntc1, Rsrc2, Pitpnm2, Cdk2ap1, Rilpl2, Ccdc92, Zfp664, Ncor2, Psph, Cct6a, Gtf2i, Tbl2, Baz1b, Serpine1,
Trim56, Nyap1, Cops6, Fam20c, Ttyh3, Trrap, Gtf3a, Gm15411, Tex26, Asns, Arf5, Ccdc136, ENSMUSG00000092956, Tnpo3, Smkr-ps, Mir182, Akr1b1, Wdr91, Mtpn, Fmc1, Parp12, 4930599N23Rik, Ndufb2, Gm16272, Braf,
Epha1, ENSMUSG00000052241, Zfp862-ps, Igf2bp3, Hibadh, Hpgds, Prdm5, ENSMUSG00000085689, Mad2l1, Tacstd2, Immt, Gm44771, Gm32591, Tet3, Arhgap25, Cnbp, ENSMUSG00000107798, Hmces, Gm26636, Zxdc, ENSMUSG00000045095, Shq1, Emc3, Fancd2, Gm44103,
Zfp422, Atp6v1e1, Lrrc23, Cd9, ENSMUSG00000101162, Clec12a, Gm19434, Emp1, Wbp11, Recql, Golt1b, Gm43909, Gm44086, Mrps35, Resf1, Myadm, Selenow, Napa, Ppp1r37, Xrcc1, B9d2, Hnrnpul1, Zfp60, Fam98c, ENSMUSG00000099098,
Zfp146, Gm5113, Cebpa, Gm45091, Cep89, Nudt19, ENSMUSG00000097509, Uri1, 2610021A01Rik, Tead2, Dbp, Nav2, Igf1r, Arpin, Prc1, Hdgfl3, Efl1, Saxo2, Zfand6, 2610206C17Rik, Picalm, C230038L03Rik, Usp35, Aqp11, Neu3,
Stim1, Apbb1, Arfip2, ENSMUSG00000089847, Gm45799, Adm, Eif4g2, Rps15a, Coq7, Gprc5b, Eif3c, Gm57854, ENSMUSG00000090460, Gm21974, Vkorc1, Zfp696, Gm43580, Tacc2, ENSMUSG00000109137, Nkx1-2, Zranb1, Gm16201, Spef1l, Fuom, Phrf1,
Slc25a22, Tollip, Mrpl23, Cdkn1c, Cars2, Tfdp1, Gas6, Champ1, Tti2, Snord13, Fgf20, Micu3, Mir7666, Mtus1, Vegfc, ENSMUSG00000087266, Lpar2, Ndufa13, Fkbp8, Zfp709, ENSMUSG00000097000, Mcm5, Rasd2, Prmt9, Dnajb1,
Adgre5, Asf1b, Gm10644, Nacc1, Gcdh, Mast1, Lonp2, Gm6658, ENSMUSG00000109669, Nup93, Gins3, Setd6, Nae1, Ca7, Tradd, Fbxl8, Zdhhc1, Cenpt, Smpd3, Vps4a, Gm16208, Dhodh, Vac14, Glg1, Znrf1,
Bcar1, Cdyl2, Hsbp1, Mlycd, Usp10, ENSMUSG00000092329, Cox4i1, Emc8, Gm27021, Mthfsd, Cdk10, Taf5l, Disc1, Gm45746, Itgb1, Dync2h1, Smco4, Olfm2, Shfl, Slc44a2, Gm39302, Spc24, Dock6, Pigyl, 1810064F22Rik,
Vps26b, Ncapd3, Prdm10, 4930517E14Rik, Gm38346, Rpusd4, Sir2l1, Gramd1b, Sc5d, Pou2f3, Nectin1, Gm26737, Rnf26, Gm49380, Mpzl3, Gm48840, Gm5617, Rbm7, Gm32742, Fdx1, Idh3a, Ube2q2, Neil1, Myo9a, Senp8,
Tle3, Dennd4a, Ppib, Aph1b, Rora, Gnb5, ENSMUSG00000111348, Gclc, Mto1, Gm17324, Ttk, Gm37805, Nmnat3, 5830418P13Rik, Gm47328, Twf2, Alas1, Gm33564, Dusp7, ENSMUSG00000102300, Hyal2, Sema3f, Traip, Gm20661, Gm24259,
Trex1, Scap, Dync1li1, Cmtm7, Cmc1, Gm17399, Cx3cr1, 2010315B03Rik, Usp27x, Gm14379, Gm6787, Xk, Atp6ap2, Usp9x, Ndufb11, Wdr44, Lamp2, C1galt1c1, Ocrl, Utp14a, Slc25a14, ENSMUSG00000087365, Slc9a6, F8a, Irak1,
Mir718, Mir5132, Cited1, Ftx, Abcb7, Pgk1, Hsd17b10, Tceanc, Msl3, Rb1cc1, ENSMUSG00000090031, Tcf24, ENSMUSG00000104025, Cops5, Ncoa2, Gm20587, Dst, Hs6st1, Tmem131, Mgat4a, Cnot11, Creg2, Myo1b, Ccdc150, Satb2,
Aox1, Casp8, Cd28, Fastkd2, Mdh1b, Rpe, Fn1, Apol7d, ENSMUSG00000094050, Tmem169, Pecr, Xrcc5, Aamp, ENSMUSG00000104497, Sp110, Gm16094, Efhd1, Dgkd, Ramp1, Hdac4, ENSMUSG00000100247, Tfcp2l1, Tmem177, Tmem37, Mapkapk2,
Nuak2, Gm38140, Ppfia4, Klhl12, Gm37935, Ppp1r12b, Lgr6, Zfp281, Platr23, Gm15479, Smg7, Rnasel, Glul, Teddm2, Mir8114, Ier5, Stx6, Mrps14, Uck2, ENSMUSG00000088246, Sh2d1b1, Fcrlb, Fcgr4, Tomm40l, Pfdn2,
Nit1, Klhdc9, Akt3, Desi2, 4930527J03Rik, Hnrnpu, Cdc42bpa, Gm38293, Gm18036, Nvl, Lbr, Hlx, Kctd3, Smyd2, Vash2, Nenf, Gm37432, Slc30a1, Hhat, Cr1l, Stx11, Adgrg6, Nhsl1, Perp, Gm48563,
Trmt11, Calhm6, ENSMUSG00000097742, Fyn, Bend3, Qrsl1, Rtn4ip1, Ddit4, Slc29a3, ENSMUSG00000112592, D830039M14Rik, Srgn, Gm31763, Ggt5, Dip2a, Icosl, Pdxk, Rnf126, Pwwp3a, Dazap1, Oaz1, Slc41a2, Pwp1, Elk3, Mir7688,
Atp2b1, Rlig1, Pawr, Nap1l1, Tbc1d15, Mon2, Slc16a7, Atp23, Gls2, Esyt1, Gm29585, Eif4enif1, Drg1, Rnf215, Xbp1, Ddx56, Eldr, Vps54, B3gnt2, Fam161a, Ahsa2, 1700030C12Rik, Gm47279, Sanbr, Pnpt1,
Gm12092, ENSMUSG00000085772, Nsg2, Fgf18, Ccng1, Sox30, Adam19, Itk, Ltc4s, Adamts2, ENSMUSG00000085564, Zfp354b, Cdkl3, Tcf7, Hspa4, Shroom1, Gm74490, Irf1, Carinh, Csf2, Tnip1, Slc36a3os, Zfp867, Nlrp3, ENSMUSG00000098349,
Gid4, Atpaf2, Alkbh5, Gm45605, Ulk2, Zswim7, Ttc19, Tmem220, Gas7, Pfas, Atp1b2, Chrnb1, Neurl4, Mir7115, 4930544D05Rik, Dhx33, Gm57849, Ankfy1, Taok1, Nufip2, Tmem97, Mir193a, Rnf135, Psmd11, Slfn9,
Slfn8, Ccl9, Aatf, Prr11, Msi2, C030037D09Rik, Pdk2, Snx11, Tbkbp1, Npepps, Gm11592, Mien1, Gm12352, Msl1, Rapgefl1, Jup, Nt5c3b, Stat5b, Plekhh3, Coa3, Cntd1, Psme3, Rpl27, Nags, ENSMUSG00000087339,
Ern1, 1810010H24Rik, Nol11, Wipi1, Cog1, Fdxr, Trim80, Tmem94, Mrpl38, Snhg20, ENSMUSG00000088529, Mir6516, Timp2, 0610009L18Rik, Actg1, Mrpl12, Sirt7, Mir6936, Mafg, Slc16a3, Wdr45b, Atad2b, Wdr35, Lpin1, Cimip5,
Pdia6, ENSMUSG00000069755, 3110053B16Rik, ENSMUSG00000113669, Dock4, Zfp277, Arhgap5, Cfl2, ENSMUSG00000113209, Sec23a, Trappc6b, Klhdc1, 5830428M24Rik, Trim9, ENSMUSG00000112945, Daam1, Gm33929, Gm39473, Ppp2r5e, Fntb, Med6, Numb, Pnma1, Rnf113a2, Aldh6a1,
Lin52, Pgf, Tmed10, Gm47819, Fos, Gpatch2l, Tmed8, Samd15, 1700064M15Rik, Rin3, Ppp1r13b, ENSMUSG00000113830, Ighv14-2, Ighv1-5, ENSMUSG00000098357, Ighv1-47, ENSMUSG00000094198, ENSMUSG00000106601, Ncapg2, D430020J02Rik, Sp4, Net1, Gng4, Cdk13, Sfrp4,
Zkscan3, Zscan26, ENSMUSG00000082396, H4c6, H3c6, H4c3, Eci2, Dsp, ENSMUSG00000103789, Gm26877, Nol7, Cd83, Gm36346, Zfp169, ENSMUSG00000053181, ENSMUSG00000097375, Nxnl2, Nfil3, Ddx46, 1700066J03Rik, Ubqln1, Naa35, Ptch1, Slc35d2, 1810034E14Rik,
Gm31218, ENSMUSG00000110393, Uqcrb, Ramacl, Gm17039, Gm28044, Zfp953, Zfp87, Gm26965, Lpcat1, Pdcd6, ENSMUSG00000114125, ENSMUSG00000089827, Cetn3, ENSMUSG00000097793, Ssbp2, Fam151b, Serinc5, Polk, Cert1, Gm807, Bdp1, Pik3r1, Cwc27, Srek1ip1,
Emb, Gm17509, Mrps30, ENSMUSG00000097411, Flnb, Ube2e2, Gng2, Samd8, Lrmda, Arf4, ENSMUSG00000090861, Sfmbt1, Stimate, Nisch, Ercc6, Tmem273, Ghitm, Cgrrf1, ENSMUSG00000061510, Gm18811, Gch1, ENSMUSG00000021846, Tep1, Gm26782, Pip4p1,
Ndrg2, Haus4, 1700123O20Rik, Ppp1r3e, Dcaf11, ENSMUSG00000053588, Rnf31, Psme2, Fam167a, Mtmr9, Kif13b, Bnip3l, Ppp2r2a, Ebf2, R3hcc1, Tsc22d1, Pcca, Ghr, Rictor, Mtmr12, Ankrd33b, Pabpc1, Azin1, Gm49077, Mir1907,
Tyw2, Sqle, Sla, Peg13, Arc, ENSMUSG00000101132, Gm37042, Ccdc166, Nrbp2, Hsf1, Bop1, Gpt, Lrrc24, 1110038F14Rik, Il2rb, Rac2, Nol12, Ankrd54, Csnk1e, Sack1f, Gm31462, Polr3h, Snu13, Ccdc134, Gm20324,
Pnpla3, Mir6392, Hdac10, Ppp6r2, Twf1, Kansl2, Wnt10b, Wnt1, Prpf40b, Fmnl3, AU021063, ENSMUSG00000052414, Atf7, Naa60, Gm20695, Vasn, Clec16a, Ntan1, ENSMUSG00000099314, Tmem191, Psmd2, Eif4g1, Fam131a, Tmem41a, Dgkg,
Ahsg, Gm31814, Il1rap, Opa1, Gm26569, Pigz, Gm49731, Lmln, Hacd2, ENSMUSG00000116840, Zbtb20, Tigit, Cip2a, Dzip3, Zbtb11, Filip1l, Cpox, Cldnd1, Arl13b, Rbm11, Usp25, Urb1, Hlcs, Erg, ENSMUSG00000117289,
Hmgn1, Lca5l, Sft2d1, 4930506C21Rik, Gm49987, Zfp677, Zfp943, Hcfc1r1, Thoc6, Tedc2, Rab26os, Meiob, Hagh, Fahd1, Unkl, Capn15, 1700022N22Rik, Nme4, ENSMUSG00000118107, Gm50295, Smim29, ENSMUSG00000116884, ENSMUSG00000087387, Gm49804, ENSMUSG00000002250,
Kctd20, ENSMUSG00000117080, Gm16195, ENSMUSG00000117007, Tmem217b, Tmem217, Abcg1, Brd4, Gm26549, Adamts10, H2-Oa, Ly6g5b, Ddx39b, Gm22589, ENSMUSG00000086867, Atat1, ENSMUSG00000092317, ENSMUSG00000106106, Hsp90ab1, Mrpl14, Tmem63b, Polh, Xpo5, Nfya, Oard1,
Uhrf1, Ptprs, Arhgap28, Gm9320, Myl12b, Gm25406, Crim1, ENSMUSG00000117648, Rmdn2, Atl2, Srsf7, Ttc39d, Gm22542, Cul2, Mpp7, Wac, ENSMUSG00000117505, Rbbp8, Gm50069, Ttc39c, Kctd1, Tpgs2, AW554918, Slc25a46, ENSMUSG00000092124,
Ammecr1l, Camk4, ENSMUSG00000097710, Brd8, Kif20a, Cdc25c, ENSMUSG00000097755, Ndufa2, Ik, Rell2, Dpysl3, Hsd17b4, Prrc1, Isoc1, Tubb6, Afg3l2, Zbtb7c, Naa12, Txnl4a, Zfp236, Gm10524, Gm2141, Aip, Kdm2a, Peli3,
Brms1, Fosl1, Map3k11, Frmd8, Esrra, Macrod1, Atl3, ENSMUSG00000118280, Nxf1, B3gat3, Slc15a3, Tmem109, Psat1, Gm50277, Klf9, Cd274, Ermp1, Fas, Sorbs1, Frat1, Pi4k2a, Marveld1, Hps6, Slc68a1, Cfap43,
ENSMUSG00000043623, Fam204a, Fam171a1, Fam107b, Rbm17, Mindy3, Rsu1, Gm13270, ENSMUSG00000086340, Bmi1, Cacna1b, Dpp7, Fut7, Abca2, C8g, Fbxw5, Tmem141, Gm13563, Sec16a, 0610009E02Rik, Egfl7, Adamtsl2, Vav2, Gtf3c5, Tsc1,
Lrrc8a, ENSMUSG00000100747, Fnbp1, Gpr107, D330023K18Rik, Ass1, Dnm1, Ptges2, Pip5kl1, ENSMUSG00000075405, Cdk9, Mir2861, Mir3960, Lrsam1, Rpl12, Slc2a8, Phf19, Traf1, Arhgap15, Zeb2, ENSMUSG00000098367, Arl5a, A430018G15Rik, Fmnl2, ENSMUSG00000086603,
Marchf7, Fastkd1, Cfap210, Osbpl6, Nckap1, Fam171b, Med19, Tmx2, Gm28635, Mtch2, ENSMUSG00000085261, Prrg4, Kif18a, Katnbl1, Cdin1, Gm13977, ENSMUSG00000099470, Pak6, Ivd, Nusap1, Oip5, Vps39, Map1a, Serinc4, Eif3j1,
Stard7, ENSMUSG00000103957, Astl, Morrbid, Mertk, Polr1b, Ptpra, Gm14052, Tmem230, Gpcpd1, Jag1, Tasp1, Kif16bos, Nsfl1c, Psmf1, H13, Dusp15, Nol4l, Ahcy, ENSMUSG00000109877, Trpc4ap, 6430550D23Rik, Top1, Ift52, Mybl2,
Serinc3, 0610039K10Rik, Ada, Ctsa, Neurl2, Zfp335, Zfp335os, Mmp9, Vapb, Lama5, Slco4a1, Dnajc5, Zbtb10, Mccc1, Mccc1os, Cetn4, Bbs12, Gm43439, Spry1, Gm42922, Gm43820, Larp1b, 5031434O11Rik, Spart, Ssr3,
Tmem131l, Hdgf, Mrpl24, Syt11, Gon4l, Thbs3, Cks1b, Shc1, Hax1, Gm19710, Rab13, Dennd4b, Mindy1, Rprd2, H3c15, ENSMUSG00000106587, H2ac19, Gm42743, H2bc18, Cd160, Bcas2, Magi3, St7l, Capza1, ENSMUSG00000104835,
ENSMUSG00000000562, Gnai3, Eeig2, Arhgap29, Pde5a, Synpo2, Ank2, Tifa, Slc39a8, Bank1, Lamtor3, Gm43689, Eif4e, Mir1956, Gbp3, Dnajb4, 5730460C07Rik, Chchd7, Tox, Dpy19l4, Tmem64, Ripk2, Parail, Aptx, Nol6,
Dctn3, Arid3c, Dnajb5, Pigo, Rusc2, Tpm2, Hint2, Grhpr, ENSMUSG00000093185, Galnt12, Fktn, Svep1, Snapc3, Gm49890, Cdkn2a, Plaa, Fggy, Tm2d1, ENSMUSG00000088548, Gm24468, Dnajc6, Prkaa2, Podn, Zyg11b, Hectd3,
Tmem53, Armh1, Slc6a9, Zfp69, Ndufs5, Utp11, Gnl2, Mnmip1, Ago3, Ago4, Sfpq, Ptp4a2, Pum1, Ythdf2, Ptafr, Ppp1r8, Gpr3, Tent5b, Trnp1, Zdhhc18, Hmgn2, Dhdds, Rsrp1, Cdc42, Pink1,
ENSMUSG00000098364, Mrto4, Emc1, Rcc2, Plekhm2, Tmem51, Tmem51os1, Mfn2, ENSMUSG00000078494, Kif1b, Gm24381, Per3, Zbtb48, Icmt, Kcnab2, Pank4, Mib2, Sdf4, B3galt6, 9430015G10Rik, Mterf1b, Abcb4, Tmem243, Agap3, Prkag2os2,
ENSMUSG00000088842, Kmt2c, Rnf32, ENSMUSG00000107277, Ctbp1, Rnf4, Trmt44, Wfs1, Cpeb2, Tapt1, Gm42984, Rell1, Fam114a1, Mir574, Ube2k, Dcun1d4, Snora26, Dancr, Gm43416, Tmem165, Cep135, Hopx, Igfbp7, Sdad1, Ccng2,
Gm42602, Gm42601, Cops4, ENSMUSG00000087611, Aff1, Gbp8, Zfp644, Gm28039, Glmn, Rpap2, Dipk1a, Gm42596, Pus1, Ankrd13a, 4930515G01Rik, ENSMUSG00000081282, Cit, Gm13842, Fbxo21, ENSMUSG00000088085, ENSMUSG00000104719, Atp2a2, Rnf34, Gm43797, Denr,
Snrnp35, Tmed2, Gm42838, Scarb1, Nupr2, Asl, Nsun5, Ccl24, Styxl1, Mdh2, Gnb2, C130050O18Rik, Daglb, Baiap2l1, Dmrt1i, Urad, Ubl3, Gm42791, 5930430L01Rik, Stard13, A430035B10Rik, Irf5, Tspan33, Copg2, ENSMUSG00000085321,
Zc3hav1l, Dennd11, Gm38294, Gsdme, Scrn1, Lancl2, Kcmf1, Dctn1, Exoc6b, Tgfa, Gmcl1, Gm44036, H1f10, Gm5577, ENSMUSG00000106591, Tpra1, Txnrd3, Gm44105, Ccdc174, Gm44712, Suclg2, Edem1, Gm43963, Washc2, 9530062K07Rik,
Bms1, Cacna1c, Fbxl14, Gm44260, Gm15856, Phc1, Gm5112, Cracr2a, Tspan9, ENSMUSG00000056771, Fgfr1op2, Ints13, Ppfibp1, Ccdc91, ENSMUSG00000072660, Amn1, Zfp628, Zfp579, Ccdc106, Peg3, Usp29, ENSMUSG00000098657, Bbc3, Zc3h4, Ccdc61,
Mypop, Fbxo46, Zfp296, Tomm40, Bcam, Gm26600, Atp1a3, Dedd2, ENSMUSG00000108523, Gm44699, Spint2, Gm44632, Zfp82, Zfp382, Lin37, Gm17077, Rhpn2, Rgs9bp, Zfp719, 2310002F09Rik, Klk8, 1700028J19Rik, 2410002F23Rik, Gm28496, Ptov1,
Scaf1, Nomo1, Ldha, Svip, Nsmce3, Asb7, Lins1, Synm, 4833412C05Rik, ENSMUSG00000086628, Rgma, Akap13, Det1, ENSMUSG00000108791, Ngrn, 3110040N11Rik, Gm45016, Kctd21, Alg8, Kctd14, Rsf1, Aamdc, ENSMUSG00000097749, Fam168a, Stard10,
Arap1, Or52d1, Zbed5-ps, Parva, Dcun1d3, Mosmo, ENSMUSG00000097343, Rabep2, Sh2b1, Zfp771, Gm44729, Zfp768, Zfp764, Pycard, Gm45205, Rusf1, Fgfr2, Lhpp, Edrf1, Cfap46, Paox, Gatd1, Krtap5-25, Krtap5-4, Lsp1,
Tssc4, Gm14376, Cttn, LTO1, Bc1, Xab2, Pet100, Lig4, Coprs, Xkr5, Gm21769, Ckap2, Gins4, Adam9, Tm2d2, Pomk, Fnta, Plpbp, ENSMUSG00000091154, Eri1, Lonrf1, Trmt9b, Rwdd4a, Trappc11, Wwc2,
Galnt7, ENSMUSG00000110289, ENSMUSG00000045746, Msmo1, Gm10033, Yjefn3, Tssk6, Slc25a42, ENSMUSG00000110052, Uba52, Isyna1, Map1s, Nr2f6, Nwd1, Brme1, Cc2d1a, Nfix, Gpt2, Siah1a, ENSMUSG00000074178, Cyld, Psme3ip1, Rspry1, Cx3cl1, Adgrg5,
B3gnt9, Hsf4, Tppp3, Tsnaxip1, Ranbp10, Dpep2, Pdf, Gm38042, Cog4, Sf3b3, Rfwd3, Gcsh, Sdr42e1, 6430548M08Rik, Chmp1a, Spata33, Vps9d1, Zfp276, Dbndd1, 4732419C18Rik, Gm45866, Abcb10, Sprtn, Exoc8, Rbm34,
Maml2, Zfp426, Septin7, Ets1, Gm27240, Spa17, Sorl1, Thy1, Cbl, Jaml, Cep164, Sik2, Cul5, Gm16124, Rab39a, Ireb2, Hykk, Etfa, Csk, Edc3, Nptn, Lrrc49, ENSMUSG00000074256, Anp32a, Gm16759,
Snapc5, Hacd3, Parp16, Mtfmt, Myo1e, Zfp280d, Gm27253, Ccpg1, Pierce2, Pigb, Pigbos1, Leo1, Cd109, Cox7a2, Irak1bp1, Bckdhb, Gm36278, Plscr4, Faim, Rab6b, Srprb, Parp3, Rrp9, Rad54l2, Cish,
Gm17040, Gm9917, Usp4, Celsr3, Ptpn23, Lrrfip2, Arpp21, Pdcd6ip, Gpd1l, Plcd1, Scn5a, ENSMUSG00000111792, Gm47097, 1110059G10Rik, Kif15, Exosc7, Zdhhc3, Sacm1l, Plp2, Gripap1, Tbc1d25, Bcor, Usp11, Septin6, Elf4,
Enox2, Rtl8b, Idh3g, Ssr4, Naa10, Plxna3, Pls3, Tbl1x, Pja1, Gm14858, Taf9b, Cenpi, Gprasp1, Armcx5, Ammecr1, Vcf2, Acot9, Sh3kbp1, Cdkl5, Prps2, Lypla1, Gm37988, Rdh10, Neurl3, Ankrd39,
Aff3, Chst10, Mrps9, ENSMUSG00000041878, Tex30, Bivm, Slc40a1, Gm37535, Dnah7a, Gm37863, Sgo2a, Gm20257, Pard3b, Klf7, Gm29358, Ttll4, Wnt6, Speg, Obsl1, Rhbdd1, ENSMUSG00000100190, B3gnt7, Gm28626, Ptma, Gm37152,
Efhd1os, Gm19582, Farp2, Macir, Nifk, Ralb, Epb41l5, Lypd1, Cd55, ENSMUSG00000085526, Tmcc2, Mdm4, Gm29257, Shisa4, Ascl5, Kif21b, Gm15850, Nek7, Lhx9, Gm37045, C230024C17Rik, Rabgap1l, 2810442N19Rik, Dnm3, Vamp4,
1700029M03Rik, Tiprl, Tmco1, Gm10522, Dedd, Igsf9, Fh1, Ahctf1, ENSMUSG00000073486, H3f3a, H3f3aos, Srp9, Mtarc1, Tatdn3, Nsl1, Utp25, A130010J15Rik, Esr1, Mtrf1l, Fbxo30, ENSMUSG00000097007, Phactr2, Aig1, Ccdc28a, ENSMUSG00000096977,
Gm33728, Hbs1l, E030030I06Rik, Akap7, L3mbtl3, Hint3, Hddc2, Zup1, Rev3l, Traf3ip2os1, Ostm1, Man1a, Gm16998, Hsf2, 4930467K11Rik, Gcc2, ENSMUSG00000091184, Unc5b, Gm48074, Tspan15, Supv3l1, 4930507D05Rik, Ado, Arid5b, Smarcb1,
Chchd10, Trpm2, ENSMUSG00000112224, 2610008E11Rik, Cbarp, Slc39a3, Sgta, Apba3, Mrpl54, Tle2, Gm15917, Zfp873, 1500009L16Rik, Rtcb, Bpifc, Igf1, Tmpo, ENSMUSG00000089146, Kitl, E2f7, Rab3ip, ENSMUSG00000112627, Gm35696, Arhgef25, Pip4k2c,
Zbtb39, Nabp2, Myl6, Rdh5, Morc2a, Tug1, Mtfp1, Ascc2, Nefh, Gas2l1, Ppia, Tbrg4, ENSMUSG00000085652, Plek, Cnrip1, C1d, Meis1, Gm12037, Peli1, Ugp2, Gm12043, Commd1, Commd1b, Rps27a, Clhc1,
Cpeb4, Fbll1, Pwwp2a, Trim7, Gm26542, Rufy1, Slc22a4, Slc36a2, Wnt9a, Pmp22, Mir744, ENSMUSG00000087058, Pik3r6, Vamp2, Kcnab3, Kdm6bos, Mpdu1, Mir1934, Plscr3, Mir6924, 2810408A11Rik, Elp5, Acadvl, Dlg4, Psmb6,
Txndc17, 4933427D14Rik, Spns3, P2rx1, Hic1, Rflnb, Vps53, Abr, Traf4, Rab11fip4os1, Ccl3, Dusp14, Ggnbp2, Bcas3, Rad51c, Tex14, Vezf1, Hlf, Chad, Lrrc59, Mrpl10, Lrrc46, Pip4k2b, Mir8102, Snora21,
Rpl23, Igfbp4, Krtap1-5, Kcnh4, Ifi35, Rnd2, Cd300lg, Dcakd, Hexim1, ENSMUSG00000092371, Arhgap27os3, LOC115487808, Prkca, Caskin2, Itgb4, Mir1932, Ndufaf8, Bahcc1, Faap100, Hgs, Arl16, Slc25a10, ENSMUSG00000086929, Cenpx, Lrrc45,
Gps1, Rfng, Dus1l, Cd7, Rab40b, Pum2, Taf1b, Dld, Bcap29, ENSMUSG00000112171, Gm17056, Stxbp6, ENSMUSG00000095590, Mia2, Rps29, ENSMUSG00000099021, ENSMUSG00000105788, ENSMUSG00000106279, Tmx1, Arid4a, 3110056K07Rik, Dact1, Snapc1, Rdh11, ENSMUSG00000112545,
Dcaf4, Slirp, ENSMUSG00000079036, Gm19951, Efcab11, Ccdc88c, Ppp4r3a, D130020L05Rik, Golga5, Gm47672, Gm16084, Eml1, Degs2, Yy1, Gm34220, Mark3, 2810029C07Rik, Tmem179, Akt1, Cep170b, Pacs2, Crip1, Tedc1, ENSMUSG00000102524, ENSMUSG00000105438,
ENSMUSG00000102888, Ighv1-12, ENSMUSG00000103395, ENSMUSG00000102535, Ighv8-4, Ighv1-53, Ighv8-6, Ighv8-7, ENSMUSG00000106325, Ighv1-69, Ighv1-74, Ighv1-77, Ighv1-82, ENSMUSG00000105605, Cdca7l, Itgb8, Idi1, Gm48574, Gpr137b-ps, Psma2, Mrpl32, AW209491, H3c10, H4c18, ENSMUSG00000106440,
Gm11292, H4c1, Gm11369, Dusp22, Exoc2, ENSMUSG00000056257, Foxc1, Rpp40, Gm48746, Fars2, Lyrm4, Rreb1, Ofcc1, Hivep1, Kif13a, Spin1, ENSMUSG00000025867, Grk6, B230219D22Rik, Txndc15, Dapk1, Gm47584, Cdk20, ENSMUSG00000113696, Ptdss1,
Mterf3, Rsl1, Zfp429, Gm47469, Rfesd, Spz1, Scamp1, Gm32351, F2rl1, Arhgef28, Serf1, ENSMUSG00000097022, Kdg4, Trappc13, Trim23, Shld3, Zswim6, Mir1904, Mtrex, Dhx29, Itga1, Gm49395, Hcn1, Thrb, Nr1d2,
Zswim8, Camk2g, Gm30108, Vcl, Pde12, ENSMUSG00000096052, Mir7672, Bmpr1a, Fermt2, Gmfb, Naa30, Mettl3, Trav16, Lrp10, ENSMUSG00000115767, Cmtm5, Rec8, Gzmc, Zmym5, 2410022M11Rik, Cryl1, Ska3, Mrpl57, Fgf9, Defb30,
Mir124a-1hg, Fzd3, Clu, Dock5, Dok2, Epsti1, Vwa8, Gm49199, Lmo7, Rbm26, Mir17hg, Gpr18, Ggact, 4930594M22Rik, Gm20957, Nipbl, Gm5468, Mtdh, Zfpm2, Ndufb9, Tatdn1, Ndrg1, St3gal1, Slc45a4, Ptp4a3,
ENSMUSG00000099034, Mafa, Grina, Adck5, Cbx6, Npcd, Gm24204, Adsl, Ep300, Srebf2, Ncaph2, Lmf2, Pced1b, Endou, Cacnb3, Drc2, C1ql4, Nckap5l, Atf1, Atg101, Slc61a1, Pcbp2, Nudt16l1, Gm16861, Rogdi,
ENSMUSG00000087168, Prm1, Spag6l, Lztr1, Klhl22, ENSMUSG00000116777, Slc25a1, Dgcr6, Arvcf, Comt, Klhl24, Yeats2, Ap2m1, Bcl6, Gm37419, Gm49679, Tmem44, Ubxn7, Iqcg, Rpl35a, Fam162a, Mix23, Golgb1, Gm49599, Adprh,
ENSMUSG00000097576, Usf3, Atg3, Slc35a5, 1700022E09Rik, Zfp654, Cggbp1, Btg3, Adamts1, Hemk2, Paxbp1, 4931406G06Rik, Mir6367, Dyrk1a, 1600002D24Rik, Get1, Snx9, ENSMUSG00000023809, Map3k4, 4732491K20Rik, Gm24867, Ppp2r1a, Gm49761, Zfp942, Gm7072,
Bicdl2, ENSMUSG00000117488, Nherf2, Spsb3, Nubp2, Cacna1h, Haghl, Wdr90, Ggnbp1, Taf11, Mapk13, Rab44, BC004004, Tbc1d22b, Gm28052, Rnf8, ENSMUSG00000098374, ENSMUSG00000117376, Ndufv3, ENSMUSG00000013562, Hsf2bp, Rrp1b, Zfp563, Rab11b, ENSMUSG00000090952,
Tapbp, Rgl2, H2-D1, Ppp1r18, Gm20391, Trim26, Gabbr1, ENSMUSG00000073394, Supt3, Tmem151b, Lrrc73, Pex6, Ubr2, Kif6, Gm9191, Tbc1d5, Gm31143, Zfp119b, Yju2, Gm16712, Mydgf, Fem1a, Kdm4b, Clpp, Gpr108,
Man2a1, Washc1, ENSMUSG00000097154, Lbh, Ehd3, Spast, Birc6, Fam98a, Fez2, Cebpzos, Prkd3, Qpct, Gm37555, Gm49985, Cox7a2l, Mta3, Svil, Gata6, Lama3, ENSMUSG00000117613, Ino80c, Bin1, ENSMUSG00000097413, Mir6361, Slc35a4,
Apbb3, Gnpda1, Zfp608, Slc27a6, Apcdd1, Gm50128, Fech, Sec11c, Ccbe1, Gm15958, Chmp1b, Gm50169, B430212C06Rik, ENSMUSG00000076229, ENSMUSG00000117754, Slc14a1, Timm21, Fbxo15, Gm45871, Tmem134, Gm37376, ENSMUSG00000079467, Kcnk4, Gm18842, Gm50139,
Sdhaf2, Cpsf7, ENSMUSG00000118027, Mrpl16, Gm45116, Dtx4, ENSMUSG00000086213, Cep78, C130060C02Rik, Fxn, Jak2, Exoc6, Noc3l, Tctn3, Tll2, Rrp12, Got1, Npm3, Gm15491, Psd, Nt5c2, Sh3pxd2a, ENSMUSG00000092966, Itprip, Dclre1a,
Nhlrc2, ENSMUSG00000110210, Frmd4a, Camk1d, Sec61a2, ENSMUSG00000085818, Upf2, ENSMUSG00000087485, Gm13293, Dnajc1, Gm13357, Rabl6, Dnlz, ENSMUSG00000086779, Brd3os, Kyat1, Ncs1, Uck1, Zbtb34, Zbtb43, Hspa5, Lhx2, Gm25081, Arpc5l, Gm13470,
Epc2, ENSMUSG00000084938, 4930555B11Rik, Acvr1, Baz2b, Ifih1, Spc25, Klhl23, Dcaf17, Mettl8, Dlx2, Itga6, ENSMUSG00000052371, Hoxd3, Mtx2, Rbm45, Ube2l6, Slc43a1, Kbtbd4, Ndufs3, Celf1, ENSMUSG00000087018, Pex16, Tspan18, Gm10801,
Iftap, Rag1, Cat, Dnajc24, ENSMUSG00000074981, Arl14ep, ENSMUSG00000085448, Scg5, Arhgap11a, Vps18, Rtf1, Mga, Ubr1, Ell3, Spg11, B2m, Gatm, Fbn1, Gpat2, Nphp1, Gm25703, ENSMUSG00000083671, Macrod2, Cd93, Nanp,
Sox12, Zcchc3, Ttll9, Pxmp4, Eif2s2, Mmp24, Mmp24os1, Norad, Epb41l1, 4930405A21Rik, Rpn2, Mroh8, Tti1, Rprd1b, L3mbtl1, Tox2, Gm14302, Gm20458, Dbndd2, Dnttip1, Wfdc3, Trp53rka, Prex1, ENSMUSG00000083436, B4galt5
